# positive regulation of transforming growth factor beta receptor signaling pathway

Organism: Homo sapiens
Source: Harmonizome dataset GO Biological Process Annotations 2023
Set type: biological process
Association: gene-biological process associations from curated gene annotations
Measurement: association by literature curation

Any process that activates or increases the frequency, rate or extent of TGF-beta receptor signaling pathway activity. (Gene Ontology, GO_0030511)

Genes (25):
ADAM17, CDKN1C, CDKN2B, CITED1, CITED2, CREBBP, DAB2, EP300, FLCN, GIPC1, HIPK2, HSP90AB1, ING2, LRG1, MEN1, RNF111, SDCBP, SLC2A10, SMAD4, SNW1, STK11, TGFB1I1, THBS1, TNXB, ZEB2

Link: http://amigo.geneontology.org/amigo/term/GO_0030511
